LETAXABAN
Homo sapiens, Probes & Drugs

Targets (5):
- F10 (coagulation factor X): inhibitor; biochemical pActivity 8.56; drug target
- PLAT (plasminogen activator, tissue type): biochemical pActivity 4.36
- F2 (coagulation factor II, thrombin): biochemical pActivity 5.92
- KLKB1 (kallikrein B1): biochemical pActivity 4.92
- F9 (coagulation factor IX): biochemical pActivity 5.35
